microRNA set: histone H3R8 arginine deiminase activity (GO:0140796)
Species: Homo sapiens
Database: miEAA, GO Annotations indirect mature

microRNAs (9):
hsa-miR-3190-5p hsa-miR-335-5p hsa-miR-3675-3p hsa-miR-3926 hsa-miR-4738-3p hsa-miR-4786-5p hsa-miR-548s hsa-miR-6801-5p hsa-miR-6849-3p
